# CATHARANTHINE BASE

Organism: Homo sapiens
Source: Probes & Drugs

Targets (5):
- BCHE (butyrylcholinesterase): biochemical pActivity 5.5
- CACNA1C (calcium voltage-gated channel subunit alpha1 C): cellular pActivity 5.08
- TRPA1 (transient receptor potential cation channel subfamily A member 1): cellular pActivity 5.05
- TRPM8 (transient receptor potential cation channel subfamily M member 8): cellular pActivity 6.1
- TRPV1 (transient receptor potential cation channel subfamily V member 1): cellular pActivity 4.7
